# isolated hyperchlorhidrosis

Organism: Mus musculus
Source: Alliance of Genome Resources disease annotations
Evidence codes: IEA electronic annotation

A skin disease characterized by excessive loss of salt in sweat resulting in low levels of salt in the blood in the absence of other symptoms that has material basis in homozygous or compound heterozygous mutation in the CA12 gene on chromosome 15q22.2.

Associated genes (1):
- Ca12 (carbonic anhydrase 12): implicated via orthology, IEA based on CA12 (Hsa)

Identifier: DOID:0111371
Synonyms: CA12-RELATED CONDITION; carbonic anhydrase XII deficiency; HYCHL
Parent terms: is a autosomal recessive disease; is a inherited metabolic disorder; is a Hyperhidrosis
